# selenocysteine insertion sequence binding

Organism: Mus musculus
Source: Gene Ontology annotations
Aspect: molecular function
Evidence codes: IBA biological aspect of ancestor; IDA direct assay; IEA electronic annotation; IPI physical interaction; ISO sequence orthology

Binding to a selenocysteine insertion sequence (SECIS), a regulatory sequence within mRNA which directs incorporation of a selenocysteine at a stop codon (UGA) during translation.

Genes annotated directly (3):
- Eefsec (eukaryotic elongation factor, selenocysteine-tRNA-specific): enables, IDA PMID:22992746
- Secisbp2l (SECIS binding protein 2-like): enables, IEA
- Secisbp2 (SECIS binding protein 2): enables, IDA (part of selenium compound metabolic process) PMID:11265756; IPI with Eefsec (part of selenium compound metabolic process) PMID:11265756; IDA PMID:22992746; IEA; 2 more

Genes annotated directly: enables, ISO (5):
Eif4a3, Eif4a3l1, Eif4a3l2, Nucleolin, Rpl30

Identifier: GO:0035368
Synonyms: SECIS binding
Parent terms: is a mRNA binding
